# A101D

Organism: Homo sapiens
Source: Harmonizome dataset CCLE Cell Line Gene CNV Profiles
Set type: cell line
Association: gene-cell line associations by copy number variation of gene across cell lines
Measurement: copy number variation by microarray

High copy number (310):
PTBP3, UBE2Q2, DGCR6, TSSK2, ESS2, GSC2, SLC25A1, FLJ40288, DGCR11, DGCR5, DGCR2, PRODH, AGK, MRPS33, ADCK2, NDUFB2-AS1, NDUFB2, KDM7A-DT, MIR490, STMP1, WDR91, FAM180A, SLC13A4, DENND2A, MKRN1,
CYREN, TMEM140, KDM7A, MTPN, LUZP6, RAB19, STRA8, NUP205, CHRM2, KIAA1549, ZC3HAV1L, SLC37A3, MIR4468, LOC349160, AGBL3, ZC3HAV1, CNOT4, CLEC2L, KLRG2, FMC1, HIPK2, EXOC4, LOC100129148, LUC7L2, FMC1-LUC7L2,
AKR1B1, PLXNA4, BPGM, SLC35B4, LRGUK, TBXAS1, AKR1B10, AKR1B15, PRSS37, OR9A4, CLEC5A, SSBP1, TAS2R38, TAS2R3, TAS2R4, TAS2R5, WEE2-AS1, WEE2, DENND11, MOXD2P, LOC93432, OR9A2, KEL, TRPV5, SOFU1,
TRPV6, EPHB6, MTRNR2L6, PRSS1, CALD1, HIRA, CLTCL1, MRPL40, LOC100130880, CREB3L2, PTN, DGKI, UBN2, TAS2R60, FAM131B, ZYX, TAS2R41, EPHA1, CLCN1, TMEM213, ATP6V0A4, SVOPL, IFT56, TRIM24, CECR7,
PODXL, UFD1, C22orf39, GAB4, MIR548F4, CLDN5, CDC45, HSFY1P1, AKR1D1, CUL1, PARP12, PRSS58, OR2A25, OR2A2, OR2A12, OR2A14, RARRES2, LOC728743, LINC00996, ZNF775, REPIN1, LRRC61, GIMAP4, GIMAP8, ZBED10P,
GIMAP7, TMEM178B, GIMAP6, GIMAP1, TMEM176B, GIMAP5, TMEM176A, GIMAP1-GIMAP5, CRYGN, AOC1, WDR86-AS1, MIR3907, WDR86, GBX1, KCNH2, ABCB8, ASIC3, SMARCD3, CHPF2, TMUB1, MIR671, FASTK, ASB10, NUB1, ABCF2,
CDK5, SLC4A2, ATG9B, MEST, CPA1, MIR335, MESTIT1, CEP41, NOS3, SSMEM1, CPA2, CPA4, CPA5, KLF14, TSGA13, COPG2, MIR29B1, MIR29A, LINC-PINT, AGAP3, LINC00895, RHEB, PRKAG2-AS1, PRKAG2, MKLN1,
GP1BB, SEPTIN5, SEPT5-GP1BB, EZH2, PDIA4, ZNF467, KRABD3, SSPOP, MICAL3, KLHDC10, TMEM209, MIR96, MIR183, MIR182, RNA5SP244, UBE2H, NRF1, ZNF786, ZNF425, ZNF398, ACTR3B, FABP5P3, LINC01003, CCT8L2, XKR3,
GALNT11, TPTEP1, GALNTL5, MIR4761, MIR185, ARVCF, TXNRD2, COMT, RTL10, ZNF746, ZNF777, ZNF767P, MIR648, C7orf33, INSIG1, PAXIP1-AS2, PAXIP1, PAXIP1-DT, HTR5A-AS1, CNPY1, HTR5A, EN2, TANGO2, MGAM, SHH,
ZNF212, ZNF282, ZNF783, LOC155060, PRSS2, LOC285889, RNF32, RNF32-DT, MNX1, MNX1-AS1, LINC00244, LMBR1, NOM1, GIMAP2, ATP6V0E2, ATP6V0E2-AS1, MIR153-2, ZNF862, LOC100506585, UBE3C, DNAJB6, CHCHD3, FLJ41941, TRMT2A, MIR1306,
MIR3618, DGCR8, TBX1, MIR1286, LOC284865, LINC00896, ZDHHC8, LOC388849, RANBP1, PRSS3P2, DGCR6L, ZC3HC1, RTN4R, ANKRD62P1-PARP4P3, GNB1L, KMT2C, DPP6, BRAF, ACTR3C, PARP8, EPHA1-AS1, TCAF1, CTAGE6, LOC154761, CNTNAP2,
CTAGE15, KLHL22, ZNF74, POM121L4P, TMEM191A, MED15, BCRP2, TCAF2, SCARF2, SLC7A4, P2RX6P, P2RX6, LRRC74B, ZNF577, LRRC74BNL, THAP7, THAP7-AS1, LZTR1, AIFM3, CRKL, FPR3, ZNF613, SNAP29, SERPIND1, ZNF616,
ZNF649, ZNF841, ZNF614, ZNF350, DIP2A, PI4KA, ZNF432, ZNF615, FGGY, DUX4L4

Low copy number (51):
MIR585 PTPRA KHDRBS2 SLIT3 RCOR1 SPTA1 PCDHA11 DCAF6 ASXL2 FAM135B RIMS1 LOC401134 SIGLEC11 PCDHA10 GRIN2A CARS1 PHLDA2 SNORA54 CDKN1C SLC67A1 SLC67A1-AS FBN1 NAP1L4 TYW1B PCDHA8
PCDHA9 PCDHA7 PCDHA1 PCDHA3 PCDHA2 PCDHA4 PCDHA5 PCDHA6 FAM153B TEX2 PAPPA2 DIP2C MARCHF4 BCAS3 CDKN2B PITPNC1 CDKN2B-AS1 XKR6 OSBPL5 CAD SLCO1B1 LUZP2 SLC25A18 JAK2 PTEN
DGKH
